Organism: Homo sapiens
Source: miEAA, NPInter mature

microRNAs (13):
hsa-miR-125b-5p, hsa-miR-130b-3p, hsa-miR-181a-3p, hsa-miR-181b-5p, hsa-miR-181c-3p, hsa-miR-181d-5p, hsa-miR-185-3p, hsa-miR-193b-3p, hsa-miR-23b-3p, hsa-miR-4262, hsa-miR-4306, hsa-miR-4644, hsa-miR-543

microRNA set: EMC1
